Organism: Homo sapiens
Source: Harmonizome dataset TISSUES Text-mining Tissue Protein Expression Evidence Scores
Set type: tissue
Association: protein-tissue associations from automated text-mining of biomedical literature
Measurement: association by text-mining

Genes (24):
- RAI14 (retinoic acid induced 14)
- SHC2 (SHC adaptor protein 2)
- NUMA1 (nuclear mitotic apparatus protein 1)
- MAP2 (microtubule associated protein 2)
- ITGA2 (integrin subunit alpha 2)
- DRD3 (dopamine receptor D3)
- CSF2 (colony stimulating factor 2)
- CD79B (CD79b molecule)
- NEFM (neurofilament medium chain)
- ITGA6 (integrin subunit alpha 6)
- CTSB (cathepsin B)
- CPB1 (carboxypeptidase B1)
- APOH (apolipoprotein H)
- MAPT (microtubule associated protein tau)
- NTS (neurotensin)
- PPP1R12A (protein phosphatase 1 regulatory subunit 12A)
- NOD2 (nucleotide binding oligomerization domain containing 2)
- GAP43 (growth associated protein 43)
- MRC1 (mannose receptor C-type 1)
- MAP4 (microtubule associated protein 4)
- PSEN1 (presenilin 1)
- CD68 (CD68 molecule)
- ALB (albumin)
- APP (amyloid beta precursor protein)

Gene list: corona
An appendage or series of united appendages on the inner side of the corolla in some flowers (as the daffodil, jonquil, or milkweed). (BRENDA Tissue and Enzyme Source Ontology, BTO_0000288)
